Fluphenazine dihydrochloride
Homo sapiens, DSigDB

Evidence: approved drug, PubChem bioassay activity

Targets (3):
- ABCB1 (ATP binding cassette subfamily B member 1)
- KCNH2 (potassium voltage-gated channel subfamily H member 2): Potency 0.5012 uM
- TDP1 (tyrosyl-DNA phosphodiesterase 1): Potency 8.1995 uM
